Organism: Canis lupus familiaris
Source: Gene Ontology annotations
Aspect: biological process
Evidence codes: IEA electronic annotation

Genes annotated directly: involved in, IEA (6):
CSTF3, AHCYL1, CSTF1, CDK9, ZFP36L1, CLP1

Further genes annotated to more specific terms (2):
DHX36 NCBP1

GO term: regulation of mRNA 3'-end processing
Any process that modulates the frequency, rate or extent of mRNA 3'-end processing, any process involved in forming the mature 3' end of an mRNA molecule.
Identifier: GO:0031440
Parent terms: is a regulation of mRNA processing
Regulates: regulates mRNA 3'-end processing
Child terms with annotated genes: positive regulation of mRNA 3'-end processing (2)
